Organism: Bos taurus
Source: Gene Ontology annotations
Aspect: cellular component
Evidence codes: IEA electronic annotation

Genes annotated directly (3):
- NDEL1 (nudE neurodevelopment protein 1 like 1): located in, IEA
- SPTBN4 (spectrin beta, non-erythrocytic 4): located in, IEA
- MAP2 (microtubule associated protein 2): located in, IEA

GO term: axon hillock
Portion of the neuronal cell soma from which the axon originates.
Identifier: GO:0043203
Parent terms: is a cellular anatomical structure; part of axon; part of neuronal cell body
